Cochlear Ganglion Hypoplasia MP:0003637
Mus musculus, Enrichr library MGI Mammalian Phenotype Level 4 2024

Set type: genes associated with a phenotype
Resource: http://www.informatics.jax.org/

Genes (10):
Adgrv1 Cdh23 Cys1 Fgf3 Gabrb3 Hr Myo15a Ntf3 Pcdh15 Pou4f1
